Organism: Homo sapiens
Source: Enrichr library GO Biological Process 2026
Set type: genes annotated to a Gene Ontology biological process
Resource: http://www.geneontology.org/

Genes (60):
- ADRA2A (adrenoceptor alpha 2A)
- ANK2 (ankyrin 2)
- ATP2B1 (ATPase plasma membrane Ca2+ transporting 1)
- BCL2 (BCL2 apoptosis regulator)
- CACNA1D (calcium voltage-gated channel subunit alpha1 D)
- CACNA2D1 (calcium voltage-gated channel auxiliary subunit alpha2delta 1)
- CACNB2 (calcium voltage-gated channel auxiliary subunit beta 2)
- CAMK2A (calcium/calmodulin dependent protein kinase II alpha)
- CAMK2B (calcium/calmodulin dependent protein kinase II beta)
- CAMK2G (calcium/calmodulin dependent protein kinase II gamma)
- CASQ1 (calsequestrin 1)
- CASR (calcium sensing receptor)
- CAV3 (caveolin 3)
- CCL3 (C-C motif chemokine ligand 3)
- CCL4 (C-C motif chemokine ligand 4)
- CCL5 (C-C motif chemokine ligand 5)
- CCR1 (C-C motif chemokine receptor 1)
- CD84 (CD84 molecule)
- CRACR2A (calcium release activated channel regulator 2A)
- CREB3 (cAMP responsive element binding protein 3)
- CTNNB1 (catenin beta 1)
- DMD (dystrophin)
- EFHB (EF-hand domain family member B)
- EGF (epidermal growth factor)
- EPB41 (erythrocyte membrane protein band 4.1)
- F2R (coagulation factor II thrombin receptor)
- FCRL3 (Fc receptor like 3)
- FFAR1 (free fatty acid receptor 1)
- GRAMD2A (GRAM domain containing 2A)
- GRIN3B (glutamate ionotropic receptor NMDA type subunit 3B)
- HOMER1 (homer scaffold protein 1)
- HOMER2 (homer scaffold protein 2)
- HOMER3 (homer scaffold protein 3)
- HRC (histidine rich calcium binding protein)
- INPP5K (inositol polyphosphate-5-phosphatase K)
- LILRA2 (leukocyte immunoglobulin like receptor A2)
- LILRA5 (leukocyte immunoglobulin like receptor A5)
- LILRB1 (leukocyte immunoglobulin like receptor B1)
- LILRB2 (leukocyte immunoglobulin like receptor B2)
- MYLK (myosin light chain kinase)
- NOS1 (nitric oxide synthase 1)
- ORAI1 (ORAI calcium release-activated calcium modulator 1)
- P2RX4 (purinergic receptor P2X 4)
- PACSIN3 (protein kinase C and casein kinase substrate in neurons 3)
- PKD2 (polycystin 2, transient receptor potential cation channel)
- PLN (phospholamban)
- PLPP4 (phospholipid phosphatase 4)
- SARAF (store-operated calcium entry associated regulatory factor)
- SLC8B1 (solute carrier family 8 member B1)
- SLN (sarcolipin)
- SRI (sorcin)
- STC1 (stanniocalcin 1)
- STIM1 (stromal interaction molecule 1)
- STIM2 (stromal interaction molecule 2)
- SUMO1 (small ubiquitin like modifier 1)
- TMX1 (thioredoxin related transmembrane protein 1)
- TRPC6 (transient receptor potential cation channel subfamily C member 6)
- TSPAN18 (tetraspanin 18)
- WFS1 (wolframin ER transmembrane glycoprotein)
- WNK3 (WNK lysine deficient protein kinase 3)

Gene set: Regulation of Calcium Ion Transport (GO:0051924)
